thiram
Homo sapiens, DSigDB

Evidence: ChEMBL activity

Targets (12):
- KDM4E (lysine demethylase 4E): Potency 25118.9 nM
- KAT2A (lysine acetyltransferase 2A): Potency 14125.4 nM; Potency 31622.8 nM
- HTT (huntingtin): Potency 1000.0 nM
- JAK2 (Janus kinase 2): Activity 2.38 um; Activity 13.47 um; IC50 223.0 nM
- MDM2 (MDM2 proto-oncogene): EC50 180.0 nM
- HSD17B10 (hydroxysteroid 17-beta dehydrogenase 10): Potency 12589.3 nM; Potency 50.1 nM
- ALDH1A1 (aldehyde dehydrogenase 1 family member A1): Potency 79.4 nM; Potency 125.9 nM; Potency 501.2 nM
- CYP3A4 (cytochrome P450 family 3 subfamily A member 4): Potency 15848.9 nM
- GAPDH (glyceraldehyde-3-phosphate dehydrogenase): Potency 39810.7 nM
- HPGD (15-hydroxyprostaglandin dehydrogenase): Potency 707.9 nM; Potency 1000.0 nM
- EHMT2 (euchromatic histone lysine methyltransferase 2): Potency 1258.9 nM; Potency 1122.0 nM
- PKM (pyruvate kinase M1/2): Potency 14125.4 nM
